H3K4me3 endothelial cell of umbilical vein hg19 (part 1 of 2)
Homo sapiens, Enrichr library ENCODE Histone Modifications 2015

Set type: genes marked by a histone modification in a cell type, from ChIP-seq
Resource: http://genome.ucsc.edu/ENCODE/downloads.html

Genes (3496):
SEPTIN7P9, TIMM9, RSF1, RNASET2, MNS1, CLMP, PMS2P1, PCDHGC4, LOC728752, JADE1, THOC5, MYB, SNAI2, ERLIN1, VCF2, CRISPLD2, LOC254128, ANKHD1, SPAG7, SCYL3, ARHGAP42, ISG20, LOC441009, FBXW8, FAM86C1P,
EFNA2, ZNF763, TMEM181, EPB41L4B, CARINH, ZNF324B, DDX42, EML1, MRRF, DTWD2, C6orf132, RHOV, H2BC15, GSTM4, PFKFB2, CCSAP, TOR1B, CEP44, TMCO4, ARL1, MIR4738, AFG2A, AMZ2P1, AKR7A2, TMEM204,
GPR137B, LMCD1, RASA4CP, CLPSL2, ATG4D, KHDC1, ESRP2, CRACDL, CHRNA7, VPS4A, ARHGAP31, DEPDC5, PYGO2, DSG2, KCNH4, AREL1, ADGB, DUSP19, SPAG8, MIR1207, CDC20, SWSAP1, DBIL5P, TMTC3, LOC100506428,
MIR4530, PHKA2, BMF, CFAP20DC, SETD3, TRAPPC2B, CNOT3, TRAK2, RANBP1, MRPL43, ATP1B2, FOXO4, TYMSOS, VSNL1, RTN4IP1, IGFBP3, CATSPERE, EFNB2, MIR1292, FLJ43390, CLPB, LOC728024, PCNA-AS1, RPF2, WWC1,
STK40, SMIM10L2A, SLC35D2, TRIM36, EIF4G3, CRYL1, SNORD12, LOC100130581, CHCHD10, SNORD18A, CHST6, TMEM64, CLEC2B, SMYD2, CIMIP6, ARFIP1, MYL6B, PSMC5, OXA1L, MCM7, COL21A1, CCDC169-SOHLH2, GINM1, PLSCR3, RIPK2,
MIGA2, FAM24B-CUZD1, CYP2S1, HOXA13, USP51, POLRMT, PDK3, IFT74, CMPK2, LOC100506394, ISY1-RAB43, BBS9, ZNF837, HENMT1, ZNF527, LOC440434, WSB2, STK11, MTO1, LOC202181, UEVLD, ATG12, TRABD, SETD4, SFI1,
CFAP46, PLA2G15, EXOC6, FBRSL1, SNORA6, UFL1, FBXO11, ANKHD1-EIF4EBP3, MAL2, CDYL2, LOC100268168, MRPL13, FLJ44511, MIR216A, NUP188, BAHD1, BMP2, ANKRD11, KIAA1958, PURG, CDH2, ADO, SETD2, FN3K, ZNF470,
MIR3188, UBE3C, MT1L, PRTFDC1, TRIAP1, WASHC2EP, DHODH, DNM1P46, RIBC1, CEP290, C14orf119, LOC100506844, THAP4, TMEM123, RBP4, PKIA, MAP2K7, HRH3, ZIK1, COCH, RNF207, LOC643387, LOC100272217, FUBP3, POLR1C,
LINC00471, ELP6, POLR3F, ITGB3BP, PTMA, MANBA, TMEM130, C9orf78, RPS19, LLGL1, MED1, NNMT, PM20D1, PTGR3, TMEM53, SYNGR2, IL12A, TTLL7, KHDRBS1, DMGDH, LOC283683, OFD1, DNAH7, LOC100288198, PHB1,
GSDMD, EEIG2, MTMR11, DFFB, ZBTB8B, STC2, HTR7P1, ITGB5, HSPA6, PIK3CD, RWDD2A, ZNF274, UTS2B, AQP5, ENTPD3-AS1, ANTKMT, DNAJC13, RPL28, CENPN, GSTM2, GRIN3B, TTC31, NEURL3, AKAP7, DNAH12,
ZNF462, FA2H, TLR5, KCNMB4, CPEB2, CENPP, PRRT4, VMP1, LYSET, SMIM19, ABCD1, LRRC4, FAM114A2, FBH1, SOWAHD, ZDHHC3, GRIPAP1, HEXIM1, CISH, FJX1, MIR3978, SLC68A1, SLFN12L, MED25, MAU2,
CIBAR1-DT, MAGI2-AS3, MIR210, LOC151174, FAM47E, FAM131C, UBTD1, PSMD14, CAMK1D, UQCRC2, LOC286190, CCDC28B, ADAM23, CEP63, FZD9, PDE5A, FAF2, BMP8A, TAF6, HEXD, STAG3L4, CCDC160, C3AR1, LOC100289341, CFAP43,
CYP2U1, DYNC2I1, HS6ST3, RO60, UNC45A, ZNF780B, TLE1, SLC66A3, CAPRIN2, GLUD2, RPL37A, MEIOB, EOMES, FAM86EP, NOL8, SLC27A2, LPCAT3, CFAP90, HERPUD2, ZDHHC8BP, RASL10B, SLC9A1, EVI5, GRWD1, TMEM50A,
THYN1, CCDC121, SHISA4, LPIN2, PLAC9, PPIL3, PHC1, DYNC1I1, BHLHE41, AP5B1, IQGAP2, MT1F, ZFP64, MRPL21, GLB1L, ABCB10, PFN4, SNX32, MMP7, CXCR4, DRC11, FAM241B, ZNF417, PLCD3, ENKUR,
NEURL1, MRM3, ZNF773, TMEM120B, OGFOD3, CTTNBP2, ZFYVE9, ATP23, ATOSA, PLOD3, DEDD2, RHEB, FHIP1B, FCSK, WBP2, ANKS3, ST3GAL4, DRD4, CCDC178, EML5, CNOT9, ZNF468, IGDCC3, LOC730102, ADAMTS20,
KLHL23, METTL2A, QTGAL, LGI3, H2AC15, LOC338651, FREM2, CCDC174, HIC1, SNORD58C, GLYCTK, KCNS2, AHSA2P, PLBD1, HAPSTR1, SLC46A2, SMAD1, PTER, CHFR, DDX60, EMX1, RTL8A, CCNL2, PGM5P2, UBAC2,
ATAD3A, CEP68, PDK1, TUBGCP6, CA12, VEZT, ADAT2, SYNC, NKX2-3, PLPPR5, ODAD4, RPP40, SNORD25, WDR93, SNORD43, KCTD8, SNTA1, SCAND3, DTX3L, ZAR1, PANK4, CNTN4, SYT2, SDHAP3, TMEM117,
MRC2, CAPS2, MAP3K20, BYSL, GNA14, RORB, MARCHF9, NKD1, TNRC18, LPP, LOC100132077, CFAP53, FGF14-IT1, CDC25A, SCPEP1, NCAM2, GORASP1, PLCD1, MOV10, SLCO4C1, LOC728392, PNISR, CYTL1, AP4E1, LYRM2,
NDUFAF2, C11ORF48, LOC442421, SMC2, ABCA15P, FAM117B, TYW1, C11orf91, AR, SLC9B1, ENTPD3, GNPTG, LOC100287482, DNAJC4, LOC728084, TMEM106B, GTF2IRD1, PLPPR1, GRIA2, TBX20, OPLAH, RAPGEF5, LHFPL1, LOC339803, KANK1,
MARVELD1, LINC-PINT, ZBBX, LOC100652846, ING2, CACNA1C, SUPT7L, NUDT1, SNORA64, SETDB1, RBMS1, ADRA1D, HS3ST3B1, HAR1B, TSNARE1, GNG5, CACHD1, ELMOD1, CEP104, ZBTB5, GPR27, RIMOC1, KCNK6, MRE11, TMEM54,
DELE1, ZNF528, APOOL, NPC1, C11orf52, LOC728739, PEX12, TYW1B, PROSER2, TLR2, SLC38A12, RBIS, CENPK, AHSA1, NEDD1, ZNF419, MOXD1, FLT3, PPP1R9B, WDFY3-AS2, PLCB1, ARSK, SP2, SNORD54, ZNHIT1,
SBF2, TP53INP2, CHST3, IDH3B, ERICH6, WDR90, PSMD13, KLHL17, KLF13, SLC25A19, SLC35B1, USP34, KATNB1, NIPSNAP3A, SSNA1, CCDC142, MAF, FGFR2, DYNC2H1, UQCR10, UQCRH, MOAP1, SHH, GPS1, DAW1,
POLG, SMG7-AS1, ZFAND1, EMC7, ATP5PB, TMEM9B, CEP97, TMEM185B, MAPK8IP2, ZNF573, SRM, TIMM10, URGCP-MRPS24, RAB13, LOC100507462, CIMIP2B, RNF135, TLCD2, PRKACB, CCNJ, IFT22, HRH1, HEXA, CDKL1, SNX25,
MORC4, GPR19, BACE2, C4orf51, PC, MLST8, SLC52A1, JARID2, CFAP97, RAB3IL1, ATG10, H2AC4, GPX7, SLC26A6, SNRPD3, TRIM7, CIRSR, FAHD2B, LDHC, CCZ1B, ADGRV1, TFIP11, LAMC3, LIMK2, MTERF4,
DLG4, PTPN18, LOC728723, POLM, CADM2, OCEL1, DENND2B, LOC100128191, RAX, ZNF260, NEMP2, ZFP69, AIMP2, DRAM1, CKMT2, IPMK, EME1, DIP2C, SLC25A25, DDX59, ITGAV, LOC642846, LINC01530, KIAA1755, SNTB1,
UBN2, ADORA2B, MRPL2, DNAJA3, NDUFAF8, RASA1, TTC38, SANBR, MDH1, TENT4B, ADAMTS3, AKTIP, WDPCP, CA11, RETREG1, RAB27B, EMC4, ITFG1, ATP6V1C2, RNF19B, ANOS1, LTBP1, RBM20, POLR3K, SAMD9L,
PLSCR1, ADGRA3, SYPL1, SDSL, ZNF565, GADD45G, CASTOR3P, DECR1, PRR5-ARHGAP8, P2RY2, ANKRA2, CHLSN, KCNQ4, IDI1, BOD1L1, LRGUK, MIR9-2, CTDP1, WHRN, PAK6-AS1, GDF11, SCN1B, FAM3A, AOX1, IFT52,
RPAP2, ZFX, SENP1, HYAL3, TDRD10, PCDHGA4, MIR596, DUSP15, LAGE3, TOX4, SAMD9, B9D2, AP3S1, LOC284385, DPY19L3, PARK7, NUDT6, DSCC1, KLHL26, MTG2, NPHP4, PUS3, NECTIN3, LOC100505702, AMER2,
ZNF141, JRK, ZNF382, HTATSF1, C20orf96, CARMIL1, SENP7, DUS2, SLC16A5, ATG9A, ABCD2, TYK2, GPR83, CHCHD5, OLIG1, CCDC171, SPACA5, ZNF510, NCOA5, SERTAD4, GFPT2, FABP5P3, LRTOMT, SLC39A8, CDC14B,
MRPS7, TESMIN, CT62, DHRS4L2, ART5, WASH2P, HIP1R, RABEP2, PCDH17, DSP, CECR2, CEMIP, TEN1-CDK3, CFAP300, PHTF1, FGF2, NQO2, RPS10, DENND2C, XPC, TASOR, MDK, AP3B2, ANKRD20A5P, ADAMTS19,
SSR4, NECAB1, PRKACA, MDGA1, VPS33A, WDR31, PRKG1, H2AC13, HERC3, QDPR, ASXL1, DIPK2A, SH2B1, AAK1, TMX2-CTNND1, FAM184B, H3C3, ANAPC2, SEMA3A, LOC100499177, RAET1K, HSPA7, MEIOC, CUTC, SRRM2,
HP1BP3, CDNF, ANK1, GFRA1, PCAT19, MIR661, LOC153684, MPST, CXXC4, PTPN12, RNLS, METTL27, CENATAC, MIR4258, LYAR, PLEKHH1, MTCL3, SMC3, CD99L2, BCO1, SRGAP3, USP25, DPY30, IPO7, SLC12A5,
DEPDC7, SULT4A1, ZNF544, ITPA, LGR5, TYW3, IGHMBP2, BST1, STIP1, CHRNB4, SS18L1, ENDOG, LOC375190, BLOC1S6, ACAD9, RWDD3, MIR574, SLC37A2, ENOX1, TCAF2, TMEM11, MXI1, CYP26B1, LOC100505894, GSEC,
CLCN4, EPHX2, RAB40B, CBY1, PIK3CG, SOX7, NCOA2, EIF4ENIF1, RSPO3, LOC100499405, TSPYL3, RGN, CAMK2G, BCL2L1, SCRN3, PHF24, VASN, CAMTA1, HBP1, RPS17, PTPN9, PDCL3, TBC1D22A, RALGAPA1, GTF2A1,
PANX2, ZNF140, TAF5L, ZDHHC4, SIX3, CDHR1, CHRD, POLE, WSCD1, CHPF, REL-DT, CDK2AP1, RNF139, SIDT2, IL10RA, KCNAB2, DNAH14, DNAJC5, DNASE1L2, LOC283481, ERBB2, HMMR, SSBP1, KNOP1, CFL2,
TNIK, MRNIP, DKK1, PTPN11, PRDX5, MBNL3, ROPN1L, ACVR1, LOC144486, DOK5, RALA, WDR73, PSMB5, INTS12, PATJ, WWC3, MGC16703, TRAPPC11, ITGB8, NDOR1, GOLGA2, CDK19, TRAPPC13, RAB43, STARD9,
GUSBP5, MAPKAPK3, SH3RF3, HNRNPUL2-BSCL2, PCNT, EGFEM1P, PLEKHO1, PRPF4, SLC25A11, LOC285626, RGS11, ZBTB1, GLRX, TMEM91, EPHB3, ZNF432, MAIP1, SLC12A9, RPL23AP53, PAGR1, TMEM221, CFAP119, MATN3, EFNA4, TNRC6A,
EMILIN2, LOC100130451, SESTD1, ZCWPW1, TMEM87A, NUP153, DYNLT2, ATP8B3, SLC35E2B, SNORD55, C19orf44, DAB2IP, ZNF783, MAPKAPK2, SRRD, PPCS, FMNL1, CHAF1B, ZNF644, PTPMT1, RGS22, LOC643037, DXO, SLC26A2, DPP3,
WDR17, EBF4, COPG1, LOC286059, FBXL6, LOC100132111, FUCA1, DORIP1, RELL2, PLEKHM1P1, VAMP4, CRELD2, HPS4, ACOX1, CYB5A, POU2AF3, ZNF778, FOXA1, TIGD6, E2F6, IRAK3, NEK2, GSC, MAD1L1, SLC25A14,
DPF2, N4BP2, POLR3D, MPV17L2, CHORDC1, PCDHGA7, SARS2, SPPL2B, TMEM151B, SLC44A3, NSA2, SEC11C, EBLN3P, NTPCR, PIGA, CRABP2, CAMKMT, ENKD1, RBKS, RGS9, BCL3, FYTTD1, TSPYL5, ID3, CENPH,
PLOD2, SMPD2, CCDC82, CHMP4C, RPL23AP82, BCAS3, TCF24, TROAP, CCDC169, GTF2E1, SERF2-C15ORF63, RMND5B, ZFY, SMIM20, MED11, SIX1, CETN3, B4GALNT3, PAPOLB, LPAR1, PAX9, LTBP2, PECR, NCR3LG1, ZNF444,
TWNK, GPHRB, PAQR5, SLC5A6, LRRC34, IKZF1, SLC30A6, SETD7, LOC440600, HSD17B11, KIF1B, RUNDC3B, LOC399815, PGBD2, LOC220729, CPSF2, DRC8, PELP1, TPGS1, AHI1-DT, TUT1, CUL3, ZNF18, PVR, ALG2,
RASSF5, TOR1AIP1, RABL2A, CFAP221, XK, STXBP5, HHIPL1, MGAT5B, EXOSC5, FBF1, CASKIN1, MTBP, CSRP2, CYB561D2, TMEM62, JDP2, GTF2H3, ITPRIPL1, NDUFA11, LOC100133957, ZSCAN12, ZCCHC24, RTL8B, WNT2, PALB2,
WASHC2A, SURF2, PES1, KCNS3, KLHDC3, LOC92249, FAM171A1, LOC100133315, TTPAL, ZNF271P, C12orf56, NFKB1, EP300, CPED1, POP4, NKX6-1, FZD5, TMEFF1, ELFN2, ARMC10, RAD9A, KCND2, MIR4479, TIPARP-AS1, HES6,
MIR3124, DHDH, STAG3L3, SMARCD3, GJC3, FHAD1, PRDM1, DISP2, CGN, MIR155, SETDB2, ING1, SLC33A2, CYLD, LOC100131691, SLC9A3-OT1, LOC100288974, SERTAD4-AS1, TIMM8B, TRAF5, KLF16, MIR3613, GNG4, SNORD75, SERGEF,
ELOVL5, PIAS3, SESN1, LOC339529, MVB12B, CDK20, ZNF501, CELSR1, ZNF415, H4C2, MYCN, ENTPD5, UQCRFS1, CCL2, DET1, TNKS2, ZNF503-AS2, GALNTL6, RSPH1, ACVR2A, FUZ, KCTD20, EFCAB13, ZSCAN22, HOMER2,
PLCE1, NBPF3, RNF5P1, FAM149B1, KLHDC9, C6orf52, RFX3, MRPL30, KCNMA1, SPAG5, CARD8, GATC, PIEZO1, CENPBD1P, RAC3, MCMDC2, FAM47E-STBD1, LOC386758, ULBP2, PSMD6, H2BC8, H2BC26, CYP2J2, GFM2, RAB27A,
KIAA0319, MSRB3, SNORD45B, DCPS, MBD6, SCGB3A1, HIRA, MAP2K5, TTC8, TEN1, ALKBH7, ADAP2, BBOF1, ACTC1, SLF2, ZNF702P, GYS1, CNN2, RPS25, ALAD, SERHL2, TBC1D1, FABP5, FBXO38, DTWD1,
PIEZO2, ELOVL6, USP2, COX17, TIMM17B, LOC100507557, PTGFRN, BCAM, GPR75-ASB3, TCF7, NT5DC2, MAMSTR, PRXL2B, MBD3, TTC23L, PIR, GPC4, RPL23AP7, NDUFS3, LOC100133091, PAK1IP1, XKR8, ZNF280A, ZNF180, LINC00574,
LTB4R, EEF1A2, DDX23, ZBTB44, LOC400891, HERPUD1, H4C9, TMUB2, NSMAF, PIBF1, MED8, CNTNAP3B, SLC6A4, XAF1, BEAN1, SNORD16, KBTBD7, KBTBD4, PLPPR4, SHPRH, BCKDHB, LRRC14, APP, EPHA4, EVI2B,
TMEM186, LOC100131434, LOC728819, ZNF815P, ASH1L, ATRIP, MSX2, EVA1C, ZBTB45, MIR4720, EEF1D, NCAM1, BBS5, PCBD2, GPR75, SNRPC, NECTIN1, LOC283335, CAND2, RCOR2, PCDHGA6, MIOS, LOC100506994, TPR, MPV17,
M1AP, PICK1, BCAP29, NOVA1, AGL, MFN1, ZNF594, RSAD2, PPP4R1, CYRIB, CCDC81, LOC100287177, STAP2, RPL15, MTHFSD, TBCE, ZNF687, WDFY3, WHAMMP2, ACBD3, PORCN, AURKA, MYOM3, NME3, LOC100506686,
LHX4, BTN3A2, TTC27, SNORA50C, VWA1, CIMIP5, LYN, H2AC11, TGFBR1, LOC100128977, UNK, MPHOSPH8, CTSA, SPATA20, NEFM, ZNF420, AP3M1, PEX11A, ZNF660, GALNT15, CYB5D1, SLC35A4, KRIT1, MAST2, UBE2Q2,
NAGK, UBA6-DT, NSUN3, ZNF559-ZNF177, LMOD1, AIFM3, NPDC1, PPP2R5C, SLC22A15, STON1-GTF2A1L, LINC02249, SGSM1, OBSL1, RRP7A, HTRA2, C3orf80, GLIPR1L1, KCNT2, SOX18, PEX7, BCO2, MYBL1, ICAM1, TMX2, SPATA24,
AXIN1, PCDHGB3, RPRD1A, MRPL57, PLAG1, ZNF302, WDR37, IFI44L, AKAP13, COG8, OXCT1, ARL6, TTI2, CERT1, NXN, ZNF740, FRA10AC1, CYTH4, KCTD7, LOC100505622, SNORA84, IGFBPL1, YIPF6, COPS8, ZNF547,
SOX5, AHI1, RPS6KA6, RPA1, STARD5, SLC4A1AP, CCT7, LVRN, AKAP5, TGIF2-RAB5IF, LOC285540, DNAJB2, FOXRED2, GALNT16, TMPPE, POLR2J3, MIS18BP1, SHARPIN, SYNGR1, ELF4, RASSF6, RPRD1B, STMND1, ADAMTS5, DIS3L,
A1BG, RPL32P3, LOC100506385, H2BC18, SNED1, MYORG, MCOLN3, KIAA0586, CCDC28A, TPRG1L, ZNF414, TMEM131, CYB5R1, EEPD1, STK36, TXNDC12, ZNRF3, VPS37C, PROSER3, ZDHHC6, HIPK1, SLC18A3, DRP2, FAM174A, RIC8A,
SLFN11, ABHD6, SCAND2P, AS3MT, WBP4, LRBA, RNF32, RCN1, USP49, PALS2, PTPN23, MYO5B, ST13, MIR3687, STK25, ZNF576, VPS26B, PCDHGB4, GLOD4, MIR212, ZYG11A, SYNM, SIRPA, MRPL28, MYCBP2,
LCORL, CASK, PARVA, B4GALNT1, ALDOC, RNU11, TTLL6, OASL, MAP3K6, PCDHGB6, ZNF853, TEF, ZNF77, GTF3C1, SNORD35B, FAM13A, MEMO1, ITGB1BP2, NMUR1, URB1-DT, TMEM151A, TNFSF13, ZNF614, GET3, HDAC3,
LOC284751, DERL3, CASTOR1, LOC647323, ASB3, LYSMD1, LAPTM4B, ZNF688, DMAC2L, FXR1, QRSL1, SLC2A13, CDC20B, PCDHA3, DHCR7, TSSK3, ARL15, LOC100507421, BMAL2, MT3, SLC35F2, MIAT, TAF3, AMOT, GPATCH11,
FRMD3, LOC100133612, LOC100302401, PCDHGB7, LOC146336, TTC9, DHRS4L1, JPH1, MZT2B, ZSWIM6, DCXR, TRIM41, TTC3, YIPF3, LY6K, FEM1A, PSMD5, KIAA1586, KLHL35, SMURF2, SSX2IP, CFAP68, NRM, ZNF525, CFAP44,
PPP6C, HNRNPUL2, ZNF726, VMA22, TARBP1, APOM, CAPN1, ZNF804A, ACAD10, TRIOBP, ARPC4-TTLL3, NAP1L1, PYGL, ST8SIA1, PIPOX, SGMS2, SGF29, GTF3C6, MAP3K13, MRM2, MANEAL, CCDC107, GNAO1, PRMT5, MIR4523,
ANKRD44, RDM1, CEP76, RNF25, MLLT3, FAM218A, METTL5, PRPF38A, ARFRP1, CRAMP1, MIR125B1, PPP3CC, ZNF684, EHMT1, ZNF804B, TRAF3, GEM, ZGPAT, DYRK3, LRRC42, POU4F1, FBXW7, RBM47, ZNF8, TEX9,
SUOX, EPB41L4A, FZD2, UPF2, CHD9, BAK1, RNF146, KCNH6, AASDH, PCDHGA9, OLFML3, RNF152, ZNF81, GP1BB, NKD2, XAB2, LYRM4, AGTR1, LOC728743, DUSP2, BDKRB2, GUCY1A2, RNASEH2A, LAMA3, PLAAT5,
DLX6, UBE2N, ZFP28, SEC22C, MMAA, TBX3, PEX13, ERP44, VPS13B, ISL1, ABAT, PYROXD1, LOC100132352, SGMS1, MAGI3, WBP2NL, DDX54, SESN3, ZNF652, MN1, LAMB1, RAB42, JHY, LOC338799, CDCA5,
REEP2, MFSD1, FIS1, FAN1, TUBB2A, HIPK3, DTX4, SYT14, CCN3, LOC401052, MICOS13, BCL10, ATAD1, LRRC37A3, MRPL39, CCDC74A, THADA, SPRYD3, LBH, SMO, DRC1, CA2, NKAPL, PPFIBP2, CRY1,
SLC35A1, RBFA, MIR4497, CYB561A3, H2AC20, PDAP1, SETD6, TADA2B, PDCD10, DIPK1A, FBXW11, HTRA1, TBC1D9B, TAF12, NACC2, PIP5K1B, KIF24, CDCP1, ZDHHC1, EPDR1, LIPG, ROMO1, MOB2, HOXD9, IL17D,
PARD6B, PCYOX1, TBCC, P2RX5-TAX1BP3, RPP25L, MIR4683, DDX51, STX3, URB1, CDK13, KIF3C, GTSE1-DT, NPAS3, SP6, PPWD1, LIN9, VPS11, PCDHGA1, DRAM2, LINC00028, PYGO1, MITD1, ABHD1, PRR5, MROH8,
TNFRSF14, LDB1, SEPSECS, ZNF600, SNORD139, MFSD2B, ZNF33A, KCNJ11, HDAC4, MED24, ZNF628, PTPN4, FAM86DP, MAP3K1, MLNR, GARIN5A, TM9SF1, SLC22A4, SPAG4, SHISAL2A, DNAJC7, DIS3L2, LOC148709, M6PR, MYCBPAP,
RNGTT, SLC41A1, LOC100287944, MED7, LARP1B, PAPSS2, GOLGA8B, PCGF1, COL12A1, RPS5, ATP1A1-AS1, SDF2, IGF1R, RNF181, COMMD9, SNORD50B, HDAC11, PRPF3, PCDH9, POLE4, FAXC, TMEM232, INTS13, ZDHHC5, MEGF10
